Disease: male infertility due to globozoospermia
Species: Mus musculus
Database: Rat Genome Database disease ontology annotations
Description: A spermatogenic failure characterized by male infertility caused by the majority of spermatozoa having round heads and acrosome defects.
Identifier: DOID:0112312
Synonyms: globozoospermia; globozoospermias; globozoospermia syndrome; male infertility due to round-headed spermatozoa
Parent terms: is a spermatogenic failure; is a Teratozoospermia
Child terms with annotated genes: spermatogenic failure 6 (1); spermatogenic failure 66 (1); spermatogenic failure 67 (1); spermatogenic failure 85 (1); spermatogenic failure 9 (1)
Evidence codes: IAGP association of genotype and phenotype; ISO sequence orthology

Genes annotated directly (2):
- Dpy19l2 (dpy-19 like 2): ISO from ClinVar PMID:25741868
- Hsp90b1 (heat shock protein 90, beta (Grp94), member 1): IAGP from MouseDO

Further genes annotated to more specific terms (4):
Spaca1 Zpbp Spata16 Ccdc62
